Organism: Mus musculus
Source: Gene Ontology annotations
Aspect: biological process
Evidence codes: ISO sequence orthology

Genes annotated directly (1):
- Kif3a (kinesin family member 3A): involved in, ISO

GO term: positive regulation of axo-dendritic protein transport
Any process that activates or increases the frequency, rate or extent of axo-dendritic protein transport.
Identifier: GO:1905128
Synonyms: up regulation of axo-dendritic protein transport; up-regulation of axo-dendritic protein transport; upregulation of axo-dendritic protein transport
Parent terms: is a positive regulation of intracellular protein transport; is a regulation of axo-dendritic protein transport
Regulates: positively regulates axo-dendritic protein transport
